Transcription factor: MNX1 (motor neuron and pancreas homeobox 1)
Species: Homo sapiens
Database: ChEA3 tissue library, breast
Content: genes co-expressed with the factor in samples of this tissue

Co-expressed genes (299):
OR7A1P, IGHVII-53-1, EXOC7P1, FGFR3P1, MROH4P, OPN4, BPIFB4, AF238378.7, RP11-548K12.6, RP11-351O2.2, RP11-404G16.2, RP1-159M24.1, ZAN, UGT2A2, RP1-169K13.3, RPL18AP16, NYX, SHC1P1, GGTA2P, DMC1, FGF6, OR4B1, R3HDM4, GYG1P1, TNRC18P2,
MTND2P17, KRT8P19, CTD-2555K7.3, GAPDHP45, DUSP8P2, C10orf62, RPSAP66, TMEM17, OR7A18P, GLTPD2, IMP3P1, AC068831.12, POM121L10P, DMRTB1, IZUMO1R, TMEM151B, RP11-20P5.2, RPSAP34, RP5-998G20.1, RP11-345P4.11, U51561.1, AC093166.2, CICP7, ACNATP, AC114814.2,
PEAK3, DPEP3, AC138035.3, NPAP1P6, OR2P1P, ACTL7B, AC097523.1, SPMAP1, KCP, MRPS21P2, RP4-562J12.1, AC062016.2, OR51S1, OR10H1, ZNF555, PURA, GNAT1, CLRN2, DRD3, AC002523.1, ECM1P2, CH507-236L23.5, MARK2P17, LY6L, OR4A4P,
ADRB3, SLC4A9, KRTAP4-1, BMS1P8, IL17B, KRT74, PHOX2B, ALG1L15P, NUS1P3, RP11-72I8.2, RIBC1, LHFPL1, DAGLB, SDCBP2P1, RP11-548K12.7, GPR83, OR2L1P, KIF4CP, UBBP3, RP11-963H1.1, ADAMTSL1, LA16C-60H5.7, GLUD1P3, BCAR1P2, RPL34P29,
TAAR2, CAPZA3, RP11-570J4.2, IFNA10, LGI3, POU5F1P6, SERPINA2, CELF3, AC104131.1, MARK2P15, SLC25A36P1, NKX2-3, FATE1, AC111200.7, AC006130.4, TAS1R2, KRTAP4-5, NTSR2, SLAMF1, RP11-424C20.2, OR4G4P, RP11-6B19.3, DUX4L34, TMEM235, CDNF,
AC026954.6, RP11-820I16.2, TMEM229A, GAPDHP23, TECTA, TOMM40L, RP11-959I15.1, RP11-420L9.2, RP11-344N17.6, OR6J1, SPATA31F2P, PRSS30P, IFNLR1, RP11-109P14.8, KRT27, KRTAP5-5, AC006022.4, RP13-672B3.5, IL3, SNX18P9, OR1A1, RP11-29B11.5, RNF222, POM121L4P, RP11-417B4.3,
KRTAP10-3, R3HDML, MPC1L, ASIC2, RGS8, DLGAP3, SERPINH1P1, CICP19, IGHVII-78-1, MAGEA10, CBFA2T2, TRIM24, SNX19P1, ZBTB3, PLPP4, CICP5, RP11-810H18.1, RUFY3, GU182352.1, RP11-395C3.1, REG1B, AC013399.3, RP5-903E17.2, RP11-492D6.3, MAG,
CST13P, RRP7A, HIGD1AP14, DUX4L26, DUSP8P1, SPMIP6, HMGB3P7, RP11-356C4.6, KRTAP6-1, SSTR5, CTDP1, IZUMO4, LCN9, TRPC7, MYLKP1, ATP4A, KIR2DL2, NALF2, OTOF, POU2F3, SLC31A1P1, RP11-231I13.2, RP11-146E13.5, RP11-40A7.2, OR2T27,
AQP2, AC104308.2, RP11-116B19.2, AXIN1, FDPSP8, RP11-166N6.1, NT5C1A, DNAJB1P1, EXOSC4, CTC-425K20.1, DUOX2, OR4A42P, SALL4P6, RP11-211N8.6, AC005722.4, RBM8B, RP11-270M14.1, OR6Q1, MTCO1P52, CEACAM16, TTBK1, ASPG, PVALEF, TMEM198, FAM166AP4,
DUX4L17, DUX4L37, RP11-81A22.5, BARHL1, RP11-339B21.8, RP11-457I16.4, B3GNT6, PRSS36, CICP26, RP11-560A7.1, RPSAP15, PDE4C, MAF1, ZSCAN5C, OR10AH1P, NANOGP7, RP11-182E14.1, KRT8P27, RPP25L, LL22NC03-22A12.9, SLC36A3, ZSWIM5, TMEM97P1, ATP5PBP6, ADGRA1,
ATG14, ST7L, SLC25A3P1, PRDX2P1, RP11-106M3.2, CTD-2533K21.2, RP1-48J14.1, RP11-541H12.1, CT47A6, KRTAP9-7, IGLVIVOR22-2, SIGLEC12, RP11-815I9.3, CTD-3187F8.12, OR4C3, OR6K6, AC068042.1, FER1L5, UNC93B8, TMED10P2, RP11-174E22.2, COX15, CCT8L2, STK25P1, RSBN1,
SOCS2P1, CEACAM21, RESP18, RP11-66N11.6, AC008746.10, RP11-314N2.2, AC009892.2, HAUS8P1, POM121L7P, H2BW2, SFPQP1, RP11-552O4.2, FKBP4P2, RP13-254B10.1, ATOH7, LL22NC03-48A11.14, RP11-1360M22.2, AC005034.2, RP11-162O12.1, RCC2P8, HMGN2P28, RP11-192B18.1, WIZP1, RPL23AP14
